# putrescine transmembrane transporter activity

Organism: Candida albicans SC5314
Source: Gene Ontology annotations
Aspect: molecular function
Evidence codes: IBA biological aspect of ancestor

Enables the transfer of putrescine from one side of a membrane to the other. Putrescine is 1,4-diaminobutane, the polyamine formed by decarboxylation of ornithine and the metabolic precursor of spermidine and spermine.

Genes annotated directly (1):
- DUR3 (Dur3p): enables, IBA

Identifier: GO:0015489
Parent terms: is a polyamine transmembrane transporter activity
